M16.86 Oxidative stress
Homo sapiens, BloodGen3 blood transcription modules

Module aggregate: A29
Method: co-expression across 16 blood transcriptome conditions

Genes (25):
PMS2P5, LOC150763, CSGALNACT2, PHF20L1, KIAA0319L, TCL1B, EPG5, PDK1, MBTD1, STAG3L1, GCLM, TRAPPC10, DDB1, CSF2RA, LACTB, KLHL27, HS.162932, HS.254477, HS.369643, HS.374460, HS.530359, HS.568326, HS.569948, HECTD2, ZNF600
